# Dmel\CG12942 (uncharacterized protein)

Organism: Drosophila melanogaster
Source: TFLink, small- and large-scale evidence

Targets (94):
px, plexA-RB, PIG-Q, CG8892, CG1792, HmgZ, Cds, CG10373-RA, Uba2, Tmem18, Reps, E(z), brm, PNPase, eIF1, Ciao1, Hem, Rme-8, sut1, Vps33B, Lon, Fkbp14, PIG-F, CG34126, org-1,
Src64B, mRpL23, RpL28, Cdk8, MED17, CG1907, Gprk2, RanGAP, CG8079, HPS1, CG5611, snRNP-U1-C, for, cnn, glo, CIA30, Jwa, Mon1, Rme-8-RA, Hsc70-5, Hs2st, CG6565, MFS18, dp22, U2af50,
CG12321, CG8531, eIF2Bbeta, koko, gukh, Nelf-E, slv, Vha100-2, CG1142, CG30051-RC, Ugalt, CG31232, Mtl, Boot, CenG1A, ph-p, px-RC, CG13018, Golgin97, RpL14, IleRS, l(2)gd1, CG18549, Wdr37, Gpi1-RA,
fray, RluA-1, Pi3K21B, mRpS23, tst, gish, DUBAI, isoQC, Arl1, CG34126-RB, PlexA, CG13016, mRpS2, mRpL41, COX5A, brwl, Bdp1, nej, Fur1
